GO term: tyrosyl-RNA phosphodiesterase activity
Species: Rattus norvegicus
Database: Gene Ontology annotations
Description: Catalysis of the hydrolysis of a 5' tyrosyl-RNA phosphodiester bond between a protein and RNA. In picornaviruses, this covalent bond connects VPg, a viral-encoded protein essential for RNA replication, to the 5' end of all nascent picornavirus genomes; it is cleaved from viral RNA prior to its engaging in protein synthesis.
Identifier: GO:0036317
Synonyms: unlinkase activity; uridylylpolynucleotide-(5' P->O)- tyrosine phosphodiesterase activity; VPg unlinkase activity; Y-pUpN PDE activity
Parent terms: is a phosphoric diester hydrolase activity; is a catalytic activity, acting on RNA
Aspect: molecular function
Evidence codes: ISO sequence orthology

Genes annotated directly (1):
- Tdp2 (tyrosyl-DNA phosphodiesterase 2): enables, ISO
